Gene set: PEXIDARTINIB
Species: Homo sapiens
Database: Harmonizome dataset DGIdb Drug Targets 2026
Link: https://dgidb.org/results?searchType=drug&searchTerms=PEXIDARTINIB
Set type: drug
Association: protein-drug associations by data aggregation and curation
Measurement: association by data aggregation

Genes (13):
- CSF1 (colony stimulating factor 1)
- CDK19 (cyclin dependent kinase 19)
- CSF1R (colony stimulating factor 1 receptor)
- KIT (KIT proto-oncogene, receptor tyrosine kinase)
- UGT1A4 (UDP glucuronosyltransferase family 1 member A4)
- NF1 (neurofibromin 1)
- CSF3R (colony stimulating factor 3 receptor)
- FLT3 (fms related receptor tyrosine kinase 3)
- NTRK3 (neurotrophic receptor tyrosine kinase 3)
- LCK (LCK proto-oncogene, Src family tyrosine kinase)
- FLT1 (fms related receptor tyrosine kinase 1)
- KDR (kinase insert domain receptor)
- CYP3A4 (cytochrome P450 family 3 subfamily A member 4)
